# Phf2 (PHD finger protein 2)

Organism: Mus musculus
Source: RegNetwork

Targets (4):
Foxp1, Maml1, Tcf3, Tox3
